Adenoiditis
Homo sapiens, Harmonizome dataset DISEASES Text-mining Gene-Disease Association Evidence Scores 2025

An upper respiratory tract disease which involves inflammation, pain, and swelling of the adenoid tissue due to the infection by bacteria and viruses. It occurs primarily in children and may be secondary to an allergy, infection of nose or throat and an obstruction of the eustachian tube. The infection has_symptom pain, has_symptom redness, has_symptom swelling, and has_symptom difficulty swallowing. (Human Disease Ontology, DOID_0050145)

Set type: disease
Association: gene-disease associations from automated text-mining of biomedical literature
Measurement: association by text-mining

Genes (39):
- CNOT4 (CCR4-NOT transcription complex subunit 4)
- BPIFA1 (BPI fold containing family A member 1)
- BPIFA3 (BPI fold containing family A member 3)
- BPIFB6 (BPI fold containing family B member 6)
- EEF1AKMT1 (EEF1A lysine methyltransferase 1)
- MRPL57 (mitochondrial ribosomal protein L57)
- FAM219B (family with sequence similarity 219 member B)
- BPI (bactericidal permeability increasing protein)
- PCMTD2 (protein-L-isoaspartate (D-aspartate) O-methyltransferase domain containing 2)
- FCN2 (ficolin 2)
- HAUS4 (HAUS augmin like complex subunit 4)
- RNASE3 (ribonuclease A family member 3)
- BPIFB3 (BPI fold containing family B member 3)
- LY75 (lymphocyte antigen 75)
- LY75-CD302 (LY75-CD302 readthrough)
- TREM1 (triggering receptor expressed on myeloid cells 1)
- SSC5D (scavenger receptor cysteine rich family member with 5 domains)
- EDEM1 (ER degradation enhancing alpha-mannosidase like protein 1)
- CARD9 (caspase recruitment domain family member 9)
- PTBP2 (polypyrimidine tract binding protein 2)
- BCL10 (BCL10 immune signaling adaptor)
- EIPR1 (EARP complex and GARP complex interacting protein 1)
- IL5 (interleukin 5)
- IGDCC4 (immunoglobulin superfamily DCC subclass member 4)
- SCAMP2 (secretory carrier membrane protein 2)
- BPIFB2 (BPI fold containing family B member 2)
- ENAM (enamelin)
- BPIFB4 (BPI fold containing family B member 4)
- IL4 (interleukin 4)
- CRP (C-reactive protein)
- IDUA (alpha-L-iduronidase)
- NUCB1 (nucleobindin 1)
- STYXL1 (serine/threonine/tyrosine interacting like 1)
- CLEC7A (C-type lectin domain containing 7A)
- CRYL1 (crystallin lambda 1)
- LTF (lactotransferrin)
- FBXO28 (F-box protein 28)
- MMS22L (MMS22 like, DNA repair protein)
- SCAMP5 (secretory carrier membrane protein 5)
